# ErbB Signaling Pathway WP1366

Organism: Danio rerio
Source: FishEnrichr library WikiPathways 2018
Set type: genes taking part in a curated pathway

Genes (32):
- shc2 (SHC (Src homology 2 domain containing) transforming protein 2)
- mtor (mechanistic target of rapamycin kinase)
- araf (A-Raf proto-oncogene, serine/threonine kinase)
- hrasa (HRas proto-oncogene, GTPase a)
- plcg1 (phospholipase C, gamma 1)
- pak4 (p21 protein (Cdc42/Rac)-activated kinase 4)
- mapk1 (mitogen-activated protein kinase 1)
- cdkn1bb (cyclin dependent kinase inhibitor 1Bb)
- eif4ebp1 (eukaryotic translation initiation factor 4E binding protein 1)
- erbb4a (erb-b2 receptor tyrosine kinase 4a)
- badb (BCL2 associated agonist of cell death b)
- src (SRC proto-oncogene, non-receptor tyrosine kinase)
- erbb2 (erb-b2 receptor tyrosine kinase 2)
- zgc:153253
- akt3a (AKT serine/threonine kinase 3a)
- gsk3ba (glycogen synthase kinase 3 beta, genome duplicate a)
- btc (betacellulin, epidermal growth factor family member)
- egf (epidermal growth factor)
- cbl (Cbl proto-oncogene)
- ptk2ab (protein tyrosine kinase 2ab)
- nrg1 (neuregulin 1)
- grb2b (growth factor receptor bound protein 2b)
- rps6kb1b (ribosomal protein S6 kinase B1b)
- mapk8a (mitogen-activated protein kinase 8a)
- camk2a (calcium/calmodulin dependent protein kinase II alpha)
- abl1 (ABL proto-oncogene 1, non-receptor tyrosine kinase)
- gab1 (GRB2 associated binding protein 1)
- crk (CRK proto-oncogene, adaptor protein)
- jun (Jun proto-oncogene, AP-1 transcription factor subunit)
- map2k1 (mitogen-activated protein kinase kinase 1)
- elk1 (ETS transcription factor ELK1)
- map2k7 (mitogen-activated protein kinase kinase 7)
